# ML189

Organism: Homo sapiens
Source: Probes & Drugs

Targets (9):
- CAWG_05553: cellular pActivity 6.06
- CNA1 (cornea plana 1 (autosomal dominant)): biochemical pActivity 6.19
- GLI1 (GLI family zinc finger 1): biochemical pActivity 5.52
- KMT2A (lysine methyltransferase 2A): biochemical pActivity 5.0
- MAPK1 (mitogen-activated protein kinase 1): biochemical pActivity 4.4
- MAPT (microtubule associated protein tau): biochemical pActivity 4.8
- MEN1 (menin 1): biochemical pActivity 5.0
- PDLIM7 (PDZ and LIM domain 7): cellular pActivity 4.28
- RORC (RAR related orphan receptor C): biochemical pActivity 5.05
